MONOMAC1-haematopoietic and lymphoid tissue
Homo sapiens, Enrichr library Achilles fitness

Set type: genes whose shRNA knockdown changes the fitness of a cancer cell line more than in other lines
Resource: http://www.broadinstitute.org/achilles

Fitness increased (174):
KIR2DS4, CD8B, PRPF18, UGP2, PAN2, MAN1A1, PRKAR2A, MARK3, PLA2R1, TXNRD1, ADI1, PGF, SPINK4, YAP1, HNF4G, GTPBP4, SNX15, PPP1R10, PSMB5, WWOX, FAM120A, THRAP3, HS6ST2, FOXO3B, SNW1,
GEMIN2, DCLRE1C, SOHLH2, RNF168, PTPRC, OR2H1, EPHA4, DDX27, PMPCB, PRDM2, QARS, SLC35E4, EHBP1, RHOB, PRCC, POLR3G, EBNA1BP2, UGT2B4, ZNF211, RNF17, TMX3, CYB5A, CXCR2, ABCC3, PCDH15,
RAB33A, RRAGC, CWC22, HNRNPLL, PPP1R1A, ACYP1, RNF7, TRIM60, FZD8, COL8A1, KLRK1, RPA2, PPP6C, ZNF521, LPAR1, AP3D1, PDCL3, SYTL2, ATPAF2, COX6A1, SYT4, GZMH, NDUFB7, PSMB6, LRRFIP1,
KLK15, CRLF3, NTF3, EGFR, UBE2I, RNF217, TLR6, ANXA8, ADRA1B, PCDHGB3, PAK1IP1, ZKSCAN4, SECISBP2L, TRIM36, ATF4, PAQR6, RBM5, BAAT, FERMT1, DHX9, DHX15, FGFR3, HSDL2, RPL36A-HNRNPH2, HNRNPH2,
TPR, VRK3, SRRM1, MICA, PSMA4, GNAQ, KCNA6, TRPV3, SRP19, USO1, GNA14, INHBA, KRTAP10-5, NQO1, SP3, RPP40, KCNK10, BCL2L1, PTGS1, ALDH1B1, ARL2-SNX15, ZNF236, PSMD7, PPP2CA, BCAS2,
DARS1, PPM1M, ETFDH, FBXW7, MAP4K2, RAD17, ARPIN-AP3S2, PRPF38A, CCDC169-SOHLH2, AASDHPPT, PARP12, KLRC4-KLRK1, AOC3, MC4R, ZNF84, UTP4, TXNDC17, IL1B, ARHGAP39, CHID1, MAD2L1, KCNK4, NODAL, INPP5D, ZNF195,
FCRL5, CPA4, ACTRT3, NONO, SEC24D, FCGR2A, HOXA6, CDC25B, FOXO3, SPDEF, CYP3A43, SLC25A40, NUMBL, SRP9, COPZ1, SNTB1, CSF1, BRIP1, SNRPD1, IL2RA, RAB23, ITGB3BP, RBM22, ZFP36L2

Fitness decreased (136):
- ABCC11 (ATP binding cassette subfamily C member 11)
- ACTC1 (actin alpha cardiac muscle 1)
- ADAMTSL4 (ADAMTS like 4)
- ADCY2 (adenylate cyclase 2)
- AGAP2 (ArfGAP with GTPase domain, ankyrin repeat and PH domain 2)
- ANXA3 (annexin A3)
- AOC2 (amine oxidase copper containing 2)
- APBB1 (amyloid beta precursor protein binding family B member 1)
- BCL7A (BAF chromatin remodeling complex subunit BCL7A)
- BMP5 (bone morphogenetic protein 5)
- CARM1 (coactivator associated arginine methyltransferase 1)
- CBLL2 (Cbl proto-oncogene like 2)
- CCNB1 (cyclin B1)
- CDK19 (cyclin dependent kinase 19)
- CEBPA (CCAAT enhancer binding protein alpha)
- CELA1 (chymotrypsin like elastase 1)
- CELSR1 (cadherin EGF LAG seven-pass G-type receptor 1)
- CIB4 (calcium and integrin binding family member 4)
- CLCN1 (chloride voltage-gated channel 1)
- CPA6 (carboxypeptidase A6)
- CRYBB2 (crystallin beta B2)
- CX3CR1 (C-X3-C motif chemokine receptor 1)
- DDX52 (DExD-box helicase 52)
- DHX58 (DExH-box helicase 58)
- DMAP1 (DNA methyltransferase 1 associated protein 1)
- DPP8 (dipeptidyl peptidase 8)
- DRD4 (dopamine receptor D4)
- EOMES (eomesodermin)
- ERVW-1 (endogenous retrovirus group W member 1, envelope)
- FABP1 (fatty acid binding protein 1)
- FBLN1 (fibulin 1)
- FGD4 (FYVE, RhoGEF and PH domain containing 4)
- FGF22 (fibroblast growth factor 22)
- FLCN (folliculin)
- FLT3 (fms related receptor tyrosine kinase 3)
- FN3K (fructosamine 3 kinase)
- FRK (fyn related Src family tyrosine kinase)
- GABRA3 (gamma-aminobutyric acid type A receptor subunit alpha3)
- GADD45G (growth arrest and DNA damage inducible gamma)
- GALNT4 (polypeptide N-acetylgalactosaminyltransferase 4)
- GALNT7 (polypeptide N-acetylgalactosaminyltransferase 7)
- GLRX2 (glutaredoxin 2)
- GNAI2 (G protein subunit alpha i2)
- GNAL (G protein subunit alpha L)
- GPR107 (G protein-coupled receptor 107)
- GPR22 (G protein-coupled receptor 22)
- GTF2F1 (general transcription factor IIF subunit 1)
- H1-9P (H1.9 linker histone, pseudogene)
- HLA-DQA1 (major histocompatibility complex, class II, DQ alpha 1)
- HMGN1 (high mobility group nucleosome binding domain 1)
- ISL1 (ISL LIM homeobox 1)
- ITGA6 (integrin subunit alpha 6)
- KCNIP4 (potassium voltage-gated channel interacting protein 4)
- KRTAP5-2 (keratin associated protein 5-2)
- LAMP1 (lysosome associated membrane protein 1)
- LPAR4 (lysophosphatidic acid receptor 4)
- MAN2A1 (mannosidase alpha class 2A member 1)
- MAP3K8 (mitogen-activated protein kinase kinase kinase 8)
- MAPKAPK2 (MAPK activated protein kinase 2)
- MAST2 (microtubule associated serine/threonine kinase 2)
- MDK (midkine)
- MED1 (mediator complex subunit 1)
- MPG (N-methylpurine DNA glycosylase)
- MXD4 (MAX dimerization protein 4)
- MYB (MYB proto-oncogene, transcription factor)
- MYEF2 (myelin expression factor 2)
- NAAA (N-acylethanolamine acid amidase)
- NDST3 (N-deacetylase and N-sulfotransferase 3)
- NDUFB3 (NADH:ubiquinone oxidoreductase subunit B3)
- NEK2 (NIMA related kinase 2)
- NRIP3 (nuclear receptor interacting protein 3)
- NRTN (neurturin)
- NSD2 (nuclear receptor binding SET domain protein 2)
- OR1N2 (olfactory receptor family 1 subfamily N member 2)
- OR1S2 (olfactory receptor family 1 subfamily S member 2)
- OR2L13 (olfactory receptor family 2 subfamily L member 13)
- OR51V1 (olfactory receptor family 51 subfamily V member 1)
- OR7A5 (olfactory receptor family 7 subfamily A member 5)
- OSGEP (O-sialoglycoprotein endopeptidase)
- PER2 (period circadian regulator 2)
- PGK2 (phosphoglycerate kinase 2)
- PHLPP1 (PH domain and leucine rich repeat protein phosphatase 1)
- PLPP2 (phospholipid phosphatase 2)
- PLPP4 (phospholipid phosphatase 4)
- PLSCR3 (phospholipid scramblase 3)
- POC1B-GALNT4 (POC1B-GALNT4 readthrough)
- POLR2J2 (RNA polymerase II subunit J2)
- POLR2J3 (RNA polymerase II subunit J3)
- POLR2J4 (RNA polymerase II subunit J4 (pseudogene))
- PPP1R3F (protein phosphatase 1 regulatory subunit 3F)
- PPP4R1 (protein phosphatase 4 regulatory subunit 1)
- PRDM10 (PR/SET domain 10)
- PRKCE (protein kinase C epsilon)
- PRKN (parkin RBR E3 ubiquitin protein ligase)
- PRRG4 (proline rich and Gla domain 4)
- PSEN1 (presenilin 1)
- PSKH2 (protein serine kinase H2)
- PTPN11 (protein tyrosine phosphatase non-receptor type 11)
- RAB15 (RAB15, member RAS oncogene family)
- RAPSN (receptor associated protein of the synapse)
- RB1 (RB transcriptional corepressor 1)
- RHBDD2 (rhomboid domain containing 2)
- RYK (receptor like tyrosine kinase)
- RYR2 (ryanodine receptor 2)
- S100A6 (S100 calcium binding protein A6)
- SEC22C (SEC22 homolog C, vesicle trafficking protein)
- SLC30A8 (solute carrier family 30 member 8)
- SLC37A1 (solute carrier family 37 member 1)
- SNAPC2 (small nuclear RNA activating complex polypeptide 2)
- SNRPF (small nuclear ribonucleoprotein polypeptide F)
- SPI1 (Spi-1 proto-oncogene)
- STK17B (serine/threonine kinase 17b)
- STRN4 (striatin 4)
- SYNCRIP (synaptotagmin binding cytoplasmic RNA interacting protein)
- TDRD9 (tudor domain containing 9)
- TECTA (tectorin alpha)
- TGIF2 (TGFB induced factor homeobox 2)
- TMEM256-PLSCR3 (TMEM256-PLSCR3 readthrough (NMD candidate))
- TMPRSS13 (transmembrane serine protease 13)
- TMPRSS5 (transmembrane serine protease 5)
- TNK2 (tyrosine kinase non receptor 2)
- TRAT1 (T cell receptor associated transmembrane adaptor 1)
- TRIM7 (tripartite motif containing 7)
- TWNK (twinkle mtDNA helicase)
- U2AF1L4 (U2 small nuclear RNA auxiliary factor 1 like 4)
- VAMP7 (vesicle associated membrane protein 7)
- VAPA (VAMP associated protein A)
- WFDC10B (WAP four-disulfide core domain 10B)
- ZBTB18 (zinc finger and BTB domain containing 18)
- ZEB2 (zinc finger E-box binding homeobox 2)
- ZMYND11 (zinc finger MYND-type containing 11)
- ZNF20 (zinc finger protein 20)
- ZNF227 (zinc finger protein 227)
- ZNF497 (zinc finger protein 497)
- ZNF619 (zinc finger protein 619)
- ZNF625-ZNF20 (ZNF625-ZNF20 readthrough (NMD candidate))
